# hspa1a

Organism: Homo sapiens
Source: Harmonizome dataset GeneRIF Biological Term Annotations
Set type: biological term
Association: gene-biological term associations from literature-supported statements describing functions of genes
Measurement: association by literature curation

heat shock 70kDa protein 1A. This intronless gene encodes a 70kDa heat shock protein which is a member of the heat shock protein 70 family. In conjuction with other heat shock proteins, this protein stabilizes existing proteins against aggregation and mediates the folding of newly translated proteins in the cytosol and in organelles. It is also involved in the ubiquitin-proteasome pathway through interaction with the AU-rich element RNA-binding protein 1. The gene is located in the major histocompatibility complex class III region, in a cluster with two closely related genes which encode similar proteins. [provided by RefSeq, Jul 2008] (NCBI Entrez Gene Database, 3303)

Genes (16):
BAG1, BAG2, BAG3, CREB1, CSNK2A1, DNAJB1, HSF1, HSPA1A, HSPA1B, HSPA1L, HSPA4, HSPA6, HSPH1, NFKB1, SERPINE1, ZMYM2
